Gene set: cellular response to radiation
Species: Homo sapiens
Database: Harmonizome dataset GO Biological Process Annotations 2023
Description: Any process that results in a change in state or activity of a cell (in terms of movement, secretion, enzyme production, gene expression, etc.) as a result of an electromagnetic radiation stimulus. Electromagnetic radiation is a propagating wave in space with electric and magnetic components. These components oscillate at right angles to each other and to the direction of propagation. (Gene Ontology, GO_0071478)
Link: http://amigo.geneontology.org/amigo/term/GO_0071478
Set type: biological process
Association: gene-biological process associations from curated gene annotations
Measurement: association by literature curation

Genes (49):
BABAM2, BARD1, BLM, BRCA1, BRCA2, CDKN1A, CLOCK, CNOT12, DEPDC1B, ECT2, EEF1D, ERCC4, FIGNL1, GADD45A, GPR52, GPR88, GRB2, HUS1, IFI16, INO80, INTS7, KDM4D, LIG4, LOC101060233, MAPK14,
NSMCE3, OPN1LW, OPN1MW, OPN1MW2, OPN1SW, OPN3, OPN4, OPN5, RAD51, RAD51AP1, RAD9A, RAD9B, RGR, RHNO1, RHO, RHOB, RRH, SIRT1, SLC6A2, SPIDR, SWI5, TANK, TP53, TRPM1
